# SALL3 (spalt like transcription factor 3)

Organism: Homo sapiens
Source: DoRothEA, low-confidence levels D and E
Confidence scale: A (highest, curated) to E (lowest, predicted from motifs or co-expression)

Confidence E, negative mode of regulation (1):
- HDAC9 (histone deacetylase 9)

Confidence E, positive mode of regulation (131):
- ZNRF4 (zinc and ring finger 4)
- GABRA3 (gamma-aminobutyric acid type A receptor subunit alpha3)
- SPATA16 (spermatogenesis associated 16)
- SALL1 (spalt like transcription factor 1)
- DNMT3A (DNA methyltransferase 3 alpha)
- KRT33B (keratin 33B)
- PMCH (pro-melanin concentrating hormone)
- SLC17A6 (solute carrier family 17 member 6)
- SBK2 (SH3 domain binding kinase family member 2)
- NTF4 (neurotrophin 4)
- TMEM132D (transmembrane protein 132D)
- KRT74 (keratin 74)
- BANF2 (BANF family member 2)
- SERPINA7 (serpin family A member 7)
- HTR2C (5-hydroxytryptamine receptor 2C)
- RBMXL2 (RBMX like 2)
- PRR35 (proline rich 35)
- CBY2 (chibby family member 2)
- FEZF2 (FEZ family zinc finger 2)
- HTR5A (5-hydroxytryptamine receptor 5A)
- CTXN3 (cortexin 3)
- RAET1L (retinoic acid early transcript 1L)
- SPMIP9 (sperm microtubule inner protein 9)
- UNCX (UNC homeobox)
- DMRT3 (doublesex and mab-3 related transcription factor 3)
- NKX2-1 (NK2 homeobox 1)
- DMRTB1 (DMRT like family B with proline rich C-terminal 1)
- HOXB13 (homeobox B13)
- GARIN3 (golgi associated RAB2 interactor family member 3)
- KRTAP3-3 (keratin associated protein 3-3)
- MMD2 (monocyte to macrophage differentiation associated 2)
- GAD2 (glutamate decarboxylase 2)
- GATA5 (GATA binding protein 5)
- BARHL1 (BarH like homeobox 1)
- NKX2-2 (NK2 homeobox 2)
- LRRC10 (leucine rich repeat containing 10)
- C2orf80 (chromosome 2 open reading frame 80)
- KRTAP4-8 (keratin associated protein 4-8)
- DMRT1 (doublesex and mab-3 related transcription factor 1)
- IGFL1 (IGF like family member 1)
- CCDC42 (coiled-coil domain containing 42)
- DEFB123 (defensin beta 123)
- SLC35F4 (solute carrier family 35 member F4)
- TRH (thyrotropin releasing hormone)
- PTPN5 (protein tyrosine phosphatase non-receptor type 5)
- MYO18B (myosin XVIIIB)
- TMEM235 (transmembrane protein 235)
- LCE1F (late cornified envelope 1F)
- C1QL2 (complement C1q like 2)
- CSN3 (casein kappa)
- CLEC2A (C-type lectin domain family 2 member A)
- CRYM (crystallin mu)
- KRTAP4-12 (keratin associated protein 4-12)
- GPR6 (G protein-coupled receptor 6)
- EGR4 (early growth response 4)
- NEUROD6 (neuronal differentiation 6)
- CYP24A1 (cytochrome P450 family 24 subfamily A member 1)
- PDCL2 (phosducin like 2)
- MARCHF11 (membrane associated ring-CH-type finger 11)
- ADRB3 (adrenoceptor beta 3)
- BARHL2 (BarH like homeobox 2)
- NXPH1 (neurexophilin 1)
- NHLH2 (nescient helix-loop-helix 2)
- ABCG8 (ATP binding cassette subfamily G member 8)
- LCE2A (late cornified envelope 2A)
- RPL10L (ribosomal protein L10 like)
- LHX1 (LIM homeobox 1)
- SPZ1 (spermatogenic leucine zipper 1)
- PTH (parathyroid hormone)
- SPACA4 (sperm acrosome associated 4)
- DGKK (diacylglycerol kinase kappa)
- KRTAP8-1 (keratin associated protein 8-1)
- CYLC1 (cylicin 1)
- CPN1 (carboxypeptidase N subunit 1)
- GSTA3 (glutathione S-transferase alpha 3)
- BNIP5 (BCL2 interacting protein 5)
- TEX55 (testis expressed 55)
- ADCY8 (adenylate cyclase 8)
- MT4 (metallothionein 4)
- ACTL9 (actin like 9)
- CST9L (cystatin 9 like)
- CFAP107 (cilia and flagella associated protein 107)
- GH2 (growth hormone 2)
- PRR9 (proline rich 9)
- ADAD1 (adenosine deaminase domain containing 1)
- VSTM2B (V-set and transmembrane domain containing 2B)
- CRH (corticotropin releasing hormone)
- SLC22A6 (solute carrier family 22 member 6)
- SPACA1 (sperm acrosome associated 1)
- ADAM30 (ADAM metallopeptidase domain 30)
- GARIN5B (golgi associated RAB2 interactor family member 5B)
- LYPD4 (LY6/PLAUR domain containing 4)
- BPIFA1 (BPI fold containing family A member 1)
- SOWAHA (sosondowah ankyrin repeat domain family member A)
- CACNG2 (calcium voltage-gated channel auxiliary subunit gamma 2)
- LCE3D (late cornified envelope 3D)
- ZIC3 (Zic family zinc finger 3)
- DEFB119 (defensin beta 119)
- ADAM2 (ADAM metallopeptidase domain 2)
- AQP2 (aquaporin 2)
- SIX6 (SIX homeobox 6)
- FSCB (fibrous sheath CABYR binding protein)
- PPP1R2C (PPP1R2 family member C)
- PNLIP (pancreatic lipase)
- KRTAP1-1 (keratin associated protein 1-1)
- HDGFL1 (HDGF like 1)
- SPRR2B (small proline rich protein 2B)
- CACNG3 (calcium voltage-gated channel auxiliary subunit gamma 3)
- KRT32 (keratin 32)
- POU3F4 (POU class 3 homeobox 4)
- CCER1 (coiled-coil glutamate rich protein 1)
- SLC32A1 (solute carrier family 32 member 1)
- SMR3B (submaxillary gland androgen regulated protein 3B)
- HCRT (hypocretin neuropeptide precursor)
- KRT82 (keratin 82)
- NGB (neuroglobin)
- IQCF3 (IQ motif containing F3)
- KRTAP1-3 (keratin associated protein 1-3)
- C4orf50 (chromosome 4 open reading frame 50)
- CIMIP1 (ciliary microtubule inner protein 1)
- PDHA2 (pyruvate dehydrogenase E1 subunit alpha 2)
- PLPPR5 (phospholipid phosphatase related 5)
- TRPV4 (transient receptor potential cation channel subfamily V member 4)
- SLC25A31 (solute carrier family 25 member 31)
- NCAN (neurocan)
- KRTAP9-4 (keratin associated protein 9-4)
- CSN1S1 (casein alpha s1)
- KRT33A (keratin 33A)
- BARX1 (BARX homeobox 1)
- MYOD1 (myogenic differentiation 1)
- SPATA31D1 (SPATA31 subfamily D member 1)
